Regulator: DLX5 (distal-less homeobox 5)
Species: Homo sapiens
Database: RegNetwork

Targets (10):
MYC SOX8 IGFBP3 MAGED1 NCOA2 SPEN IRS2 MSX2 IBSP SOX10
